# negative regulation of forebrain neuron differentiation

Organism: Macaca mulatta
Source: Gene Ontology annotations
Aspect: biological process
Evidence codes: IEA electronic annotation

Any process that stops, prevents or reduces the frequency, rate or extent of forebrain neuron differentiation.

Genes annotated directly (1):
- B2M (beta-2-microglobulin): involved in, IEA

Identifier: GO:2000978
Parent terms: is a negative regulation of neuron differentiation; is a regulation of forebrain neuron differentiation
Regulates: negatively regulates forebrain neuron differentiation
